Organism: Homo sapiens
Source: singleCellBase
Tissue: Skin

Markers, PMID 30355494 (4):
KRT14, DMKN, KRT5, CXCL14

Markers, PMID 30355494 (3):
- AREG (amphiregulin)
- KRT14 (keratin 14)
- KRT5 (keratin 5)

Markers, PMID 31425970 (10):
CKB, COL17A1, ITGA6, ASS1, IGFBP3, ADM, SLC2A1, KLK5, KRT5, ODC1

Markers, PMID 33238152 (1):
- KRT14 (keratin 14)

Cell type: Basal cells, Skin
Subtypes: Basal1; Basal3
Papers: Transcriptional Programming of Normal and Inflamed Human Epidermis at Single-Cell Resolution | Single-cell RNA sequencing reveals cell type-specific HPV expression in hyperplastic skin lesions | A Single-Cell Transcriptomic Atlas of Human Skin Aging
